PD181794
Homo sapiens, Probes & Drugs

Targets (5):
- CA1 (carbonic anhydrase 1): biochemical pActivity 6.77
- CA12 (carbonic anhydrase 12): biochemical pActivity 7.16; cellular pActivity 7.16
- CA2 (carbonic anhydrase 2): biochemical pActivity 7.03
- CA9 (carbonic anhydrase 9): biochemical pActivity 8.31; cellular pActivity 8.31
- MTCA1: biochemical pActivity 5.11
